Transcription factor: FOSL1 (FOS like 1, AP-1 transcription factor subunit)
Organism: Homo sapiens
Source: TFLink, small- and large-scale evidence (part 1 of 2)

Targets (5903):
AAAS, AAGAB, AAK1, AAMDC, AAMP, AAR2, AARS1, AARS2, AARSD1, AASDH, ABCA10, ABCB10, ABCB9, ABCC1, ABCC2, ABCC3, ABCC5, ABCD4, ABCE1, ABCF3, ABCG1, ABHD12, ABHD13, ABHD16A, ABHD2,
ABHD8, ABI2, ABITRAM, ABL2, ABLIM1, ABR, ABT1, ABTB1, ACAA1, ACACA, ACACB, ACADS, ACADVL, ACAP3, ACAT1, ACBD3, ACBD6, ACCS, ACCSL, ACIN1, ACLY, ACMSD, ACOD1, ACOT13, ACOT7,
ACOX2, ACP5, ACRBP, ACSF2, ACSF3, ACSL3, ACSL6, ACSM1, ACSM4, ACSS2, ACTG1, ACTL6B, ACTMAP, ACTN1, ACTN2, ACTN4, ACTR1B, ACTR3, ACTR3C, ACVR1, ACVR1C, ACVRL1, ACYP2, ADAM12, ADAM19,
ADAM8, ADAMTS1, ADAMTS12, ADAMTS3, ADAMTS6, ADAMTSL3, ADAP1, ADAR, ADARB1, ADAT1, ADAT2, ADAT3, ADCY7, ADCY9, ADGRA2, ADGRB2, ADGRB3, ADGRD2, ADGRE5, ADGRF1, ADGRF2P, ADGRF4, ADGRG1, ADGRG3, ADGRG6,
ADGRL2, ADH5, ADHFE1, ADIPOR1, ADK, ADM, ADNP, ADNP2, ADO, ADORA1, ADORA2A, ADORA2B, ADRA1D, ADRM1, ADTRP, AFAP1, AFDN, AFF1, AFF4, AFG2B, AFG3L2, AFP, AFTPH, AGA, AGAP3,
AGBL1, AGFG1, AGK, AGPAT4, AGRN, AGTRAP, AHCY, AHCYL1, AHCYL2, AHI1, AHNAK, AHNAK2, AHR, AIDA, AIF1L, AIFM2, AIG1, AIM2, AIMP2, AIP, AIRIM, AJUBA, AK5, AKAP1, AKAP10,
AKAP11, AKAP4, AKAP7, AKIRIN1, AKNA, AKNAD1, AKR1B1, AKR1C1, AKR1C3, AKR1D1, AKR7A2, AKT1S1, AKT3, ALAD, ALCAM, ALDH18A1, ALDH1A2, ALDH2, ALDH3A2, ALDH3B1, ALDH4A1, ALDH5A1, ALDH7A1, ALDOA, ALG1,
ALG10, ALG11, ALG2, ALG3, ALKBH1, ALKBH3, ALKBH4, ALKBH7, ALKBH8, ALMS1, ALOX12, ALOX5AP, ALOXE3, ALPK2, ALS2, ALYREF, AMD1, AMDHD2, AMH, AMHR2, AMIGO2, AMN1, AMOTL1, AMOTL2, AMPD3,
AMT, ANAPC10, ANAPC11, ANAPC15, ANAPC2, ANAPC4, ANAPC5, ANGPTL4, ANK1, ANK2, ANK3, ANKDD1B, ANKHD1, ANKHD1-EIF4EBP3, ANKLE2, ANKMY1, ANKRD1, ANKRD10, ANKRD11, ANKRD13B, ANKRD17, ANKRD2, ANKRD22, ANKRD24, ANKRD28,
ANKRD31, ANKRD33, ANKRD33B, ANKRD40, ANKRD45, ANKRD46, ANKRD53, ANKRD60, ANKRD63, ANKRD65, ANKS1A, ANKS1B, ANKS6, ANKUB1, ANLN, ANO10, ANO2, ANO8, ANP32B, ANP32E, ANPEP, ANTXR1, ANTXR2, ANXA1, ANXA11,
ANXA2, ANXA2R, ANXA3, ANXA4, AOAH, AOC1, AOPEP, AOX1, AP1G1, AP1M1, AP1M2, AP1S2, AP2A1, AP2A2, AP2B1, AP2M1, AP2S1, AP3M2, AP3S2, AP4M1, AP4S1, AP5B1, AP5S1, AP5Z1, APAF1,
APBA2, APBA3, APC2, APCDD1L, APEH, APH1A, APIP, APLF, APOA5, APOBEC1, APOBEC3B, APOBEC3C, APOBEC3D, APOBR, APOL2, APOL3, APOL6, APOLD1, APOM, APOO, APTX, AQP1, AQP10, AQP11, AQP3,
AQP5, AQP7, AQP8, AQR, ARAP1, ARAP2, ARAP3, ARC, ARF1, ARF4, ARF6, ARFGEF3, ARG2, ARHGAP10, ARHGAP17, ARHGAP18, ARHGAP21, ARHGAP24, ARHGAP25, ARHGAP27, ARHGAP28, ARHGAP29, ARHGAP32, ARHGAP35, ARHGAP4,
ARHGAP44, ARHGAP9, ARHGDIA, ARHGDIB, ARHGEF1, ARHGEF10, ARHGEF12, ARHGEF17, ARHGEF19, ARHGEF2, ARHGEF25, ARHGEF37, ARHGEF40, ARHGEF6, ARID1A, ARID1B, ARID2, ARID3A, ARID4A, ARID5B, ARIH1, ARIH2, ARL1, ARL14, ARL14EPL,
ARL16, ARL2, ARL2-SNX15, ARL4A, ARL6IP1, ARL6IP5, ARL6IP6, ARL8B, ARMC1, ARMC7, ARMC9, ARMCX6, ARMH1, ARMH2, ARMH3, ARMH4, ARNT, ARNT2, ARPC1A, ARPC3, ARPC5L, ARRB2, ARRDC1, ARRDC2, ARRDC3,
ARRDC4, ARSG, ARSJ, ART4, ARTN, ARVCF, ASAP1, ASB1, ASB2, ASB8, ASCC1, ASCC2, ASCL5, ASF1B, ASIC2, ASPNAT, ASPSCR1, ASRGL1, ASXL1, ASXL2, ATAD1, ATAD2B, ATAD5, ATE1, ATF1,
ATF3, ATF4, ATF5, ATF6, ATF6B, ATF7IP2, ATG10, ATG101, ATG14, ATG16L1, ATG16L2, ATG4B, ATG5, ATG7, ATG9B, ATL2, ATMIN, ATOSB, ATP10B, ATP11C, ATP12A, ATP13A4, ATP1A1, ATP2A2, ATP2B1,
ATP2B4, ATP2C1, ATP5F1D, ATP5MC1, ATP5MC2, ATP5MK, ATP5PB, ATP6V0A1, ATP6V0D1, ATP6V0D2, ATP6V0E1, ATP6V1C1, ATP6V1D, ATP6V1E1, ATP6V1G2, ATP6V1G2-DDX39B, ATP7B, ATP8B2, ATP8B3, ATP9B, ATPAF1, ATPAF2, ATPSCKMT, ATR, ATXN1,
ATXN10, ATXN2L, ATXN7L2, ATXN7L3B, AUNIP, AUP1, AURKA, AURKAIP1, AVPR2, AXDND1, AXL, AZI2, AZIN1, AZU1, B3GALNT2, B3GALT4, B3GALT6, B3GAT3, B3GNT3, B4GALT1, B4GALT5, B4GALT6, B4GAT1, BAALC, BABAM1,
BACH1, BACH2, BAD, BAG3, BAG6, BAHCC1, BAIAP2, BANK1, BARD1, BARHL1, BAX, BAZ1B, BAZ2A, BBC3, BBS2, BBX, BCAP29, BCAP31, BCAR1, BCAR3, BCAS2, BCAS3, BCAT1, BCDIN3D, BCKDHA,
BCKDK, BCL10, BCL11B, BCL2, BCL2A1, BCL2L11, BCL2L13, BCL2L15, BCL3, BCL6, BCL7A, BCL9, BCL9L, BCR, BCS1L, BDH1, BDKRB1, BDP1, BECN1, BEND6, BEND7, BEST1, BEST3, BEX4, BFAR,
BFSP1, BGLAP, BHLHA15, BHLHA9, BHLHE40, BHLHE41, BICD1, BICD2, BICDL1, BIN1, BIRC2, BIRC3, BLCAP, BLID, BLMH, BLOC1S1, BLOC1S2, BLOC1S3, BLOC1S5, BLOC1S5-TXNDC5, BLTP3A, BLVRA, BLZF1, BMAL1, BMAL2,
BMF, BMP1, BMS1, BNC1, BNC2, BNIP2, BNIP3, BNIP3L, BOD1L1, BORCS5, BORCS7, BORCS7-ASMT, BORCS8, BPHL, BPTF, BRAF, BRD2, BRD4, BRD7, BRD9, BRINP2, BRINP3, BRIX1, BROX, BSDC1,
BSG, BSN, BTBD19, BTF3L4, BTG2, BTRC, BUD13, BUD23, BUD31, BYSL, BZW1, BZW2, C10orf67, C11orf16, C11orf21, C11orf24, C11orf65, C11orf68, C11orf71, C11orf86, C11orf98, C12orf43, C12orf57, C12orf76, C14orf93,
C15orf62, C16orf95, C17orf75, C19orf12, C19orf33, C19orf38, C19orf47, C19orf73, C19orf81, C19orf85, C1orf105, C1orf116, C1orf167, C1orf21, C1orf226, C1orf232, C1orf35, C1orf52, C1orf53, C1orf74, C1QTNF6, C1R, C20orf141, C2CD2, C2CD4D,
C2orf78, C2orf92, C3, C3AR1, C3orf86P, C4orf36, C4orf46, C4orf51, C4orf54, C5AR1, C5orf22, C6orf132, C6orf15, C6orf52, C6orf62, C8G, C8orf33, C8orf44, C8orf58, C8orf74, C8orf82, C9, C9orf40, C9orf43, C9orf72,
CA11, CA13, CA14, CAAP1, CAB39, CABIN1, CABLES2, CACNA1A, CACNA1C, CACNA1D, CACNA1F, CACNA2D4, CACNB1, CACNG7, CACUL1, CACYBP, CADM4, CALB2, CALCB, CALCOCO1, CALCOCO2, CALD1, CALHM3, CALHM5, CALM1,
CALM2, CALM3, CALR3, CALU, CAMK1, CAMK2B, CAMK2D, CAMKMT, CAMSAP3, CAMTA1, CAMTA2, CANT1, CANX, CAP1, CAPG, CAPN1, CAPN14, CAPN15, CAPN2, CAPN7, CAPN8, CAPNS1, CAPRIN2, CAPZA2, CARD10,
CARD6, CARD8, CARHSP1, CARS1, CARS2, CASC3, CASKIN2, CASP2, CASP4, CASP7, CASP8, CASS4, CAST, CASTOR3P, CASZ1, CATSPER1, CATSPERD, CAV1, CAVIN3, CBFA2T3, CBL, CBLL1, CBLN1, CBLN3, CBR3,
CBX2, CBX3, CBX4, CBX6, CBX7, CBY3, CC2D1B, CCAR2, CCDC102B, CCDC107, CCDC12, CCDC121, CCDC124, CCDC126, CCDC148, CCDC149, CCDC15, CCDC152, CCDC159, CCDC163, CCDC171, CCDC174, CCDC18, CCDC181, CCDC186,
CCDC190, CCDC191, CCDC192, CCDC197, CCDC22, CCDC32, CCDC33, CCDC47, CCDC50, CCDC59, CCDC6, CCDC63, CCDC66, CCDC7, CCDC70, CCDC80, CCDC85B, CCDC85C, CCDC86, CCDC88A, CCDC88B, CCDC90B, CCDC97, CCDC9B, CCL2,
CCL24, CCL26, CCL27, CCL5, CCN1, CCN2, CCN5, CCNB3, CCNC, CCND3, CCNI, CCNJL, CCNL1, CCNL2, CCNO, CCNT1, CCR3, CCR7, CCRL2, CCSER2, CCT5, CCT6A, CCT6B, CCT8, CD109,
CD151, CD163L1, CD164, CD22, CD226, CD247, CD274, CD2AP, CD2BP2, CD3D, CD3G, CD40, CD44, CD53, CD55, CD58, CD59, CD63, CD68, CD70, CD81, CD99L2, CDA, CDC14B, CDC20B,
CDC27, CDC37, CDC37L1, CDC42, CDC42BPA, CDC42BPG, CDC42EP1, CDC42EP2, CDC42EP3, CDC42EP4, CDC42SE1, CDC42SE2, CDC45, CDCA2, CDCA3, CDCA4, CDCA5, CDCP1, CDH18, CDH26, CDHR4, CDK11A, CDK11B, CDK12, CDK15,
CDK17, CDK20, CDK4, CDK5, CDK5R2, CDK5RAP1, CDK5RAP2, CDK5RAP3, CDK9, CDKAL1, CDKL3, CDKN2A, CDKN2AIP, CDKN2C, CDS1, CDV3, CDYL, CEACAM19, CEBPA, CEBPB, CEBPE, CECR2, CELA2A, CELA2B, CELF1,
CELF2, CELF3, CELF6, CELSR1, CELSR2, CELSR3, CEMIP, CENATAC, CEND1, CENPB, CENPH, CENPS, CENPU, CENPW, CEP104, CEP112, CEP131, CEP135, CEP164, CEP350, CEP43, CEP55, CEP85, CEP85L, CEP95,
CEP97, CEPT1, CERS1, CERS2, CERS4, CFAP107, CFAP144, CFAP161, CFAP221, CFAP251, CFAP276, CFAP68, CFAP74, CFAP92, CFAP97D1, CFB, CFDP1, CFH, CFLAR, CFP, CGB1, CGB3, CGN, CHAF1A, CHAF1B,
CHAMP1, CHCHD2, CHCHD4, CHCT1, CHD1, CHD1L, CHD2, CHD9, CHEK1, CHEK2, CHI3L2, CHIA, CHID1, CHKA, CHLSN, CHML, CHMP2A, CHMP3, CHMP4A, CHMP4C, CHMP7, CHN1, CHN2, CHP1, CHP2,
CHPF, CHPT1, CHRM3, CHRM4, CHRNA4, CHRNA6, CHRNA9, CHRNB4, CHST11, CHTF8, CIAO1, CIAO2A, CIB1, CIB4, CIC, CIITA, CIMAP1D, CIMAP2, CINP, CIP2A, CIRBP, CIT, CITED2, CITED4, CIZ1,
CKS1B, CLASP1, CLASP2, CLCC1, CLCF1, CLCN3, CLCN4, CLCN6, CLCN7, CLDN12, CLDN2, CLDN5, CLDN6, CLDN7, CLDND2, CLEC16A, CLEC19A, CLEC2D, CLEC2L, CLIC1, CLIC2, CLIC3, CLIC4, CLIP1, CLIP2,
CLIP4, CLK1, CLK3, CLK4, CLMP, CLN3, CLN6, CLN8, CLNK, CLNS1A, CLP1, CLPB, CLPTM1L, CLSTN1, CLTB, CLTC, CLU, CLUH, CLVS1, CMC1, CMIP, CMPK2, CMSS1, CMTR1, CNBD2,
CNGA3, CNGB3, CNIH3, CNKSR1, CNKSR3, CNN1, CNN3, CNOT12, CNPPD1, CNR2, CNTN1, CNTN4, CNTNAP2, CNTROB, COA8, COASY, COG2, COG5, COG8, COL12A1, COL16A1, COL19A1, COL1A1, COL4A5, COL4A6,
COL6A1, COL6A5, COL7A1, COL8A1, COL9A2, COLGALT2, COMMD1, COMMD3-BMI1, COMMD7, COMMD9, COPB2, COPE, COPS2, COPS5, COPS7A, COPS7B, COQ10B, COQ5, COQ8B, CORO1C, CORO6, COTL1, COX16, COX20, COX5A,
COX6B2, COXFA4L3, CP, CPA4, CPA6, CPB2, CPE, CPEB2, CPEB3, CPED1, CPLANE2, CPLX2, CPM, CPNE2, CPNE4, CPNE5, CPOX, CPQ, CPSF1, CPSF4, CPSF6, CPT1C, CPXM1, CPXM2, CRACD,
CRADD, CRAT, CRBN, CREB1, CREB3, CREB3L1, CREB3L2, CREB3L4, CREB5, CREBBP, CREBZF, CREG2, CRELD1, CREM, CRISP1, CRK, CRKL, CRLF2, CRLF3, CROCC, CRTAC1, CRTAP, CRYBG1, CRYGS, CRYL1,
CRYM, CRYZ, CS, CSAD, CSF1, CSF1R, CSF2, CSF3, CSF3R, CSGALNACT2, CSKMT, CSMD1, CSNK1D, CSNK1E, CSNK1G2, CSNK1G3, CSNK2B, CSPP1, CST6, CSTB, CSTF1, CSTF2, CSTPP1, CT62, CTBP1,
CTC1, CTDNEP1, CTDSP1, CTHRC1, CTIF, CTNNA1, CTNNA2, CTNNB1, CTNNBIP1, CTNS, CTR9, CTSA, CTSB, CTSC, CTSE, CTSF, CTSS, CTTN, CTTNBP2, CTTNBP2NL, CTU2, CUEDC1, CUL1, CUL2, CUL3,
CUL4A, CUTA, CUX1, CWC25, CXCL12, CXCL16, CXCL2, CXCL8, CXorf58, CXorf65, CXXC1, CXXC4, CXXC5, CYB561, CYB5D2, CYB5R4, CYBA, CYCS, CYFIP1, CYP11A1, CYP19A1, CYP20A1, CYP2R1, CYP39A1, CYP3A4,
CYRIB, CYTH1, CYTH2, CYTH4, DAAM1, DAB1, DAB2, DACT3, DAGLA, DAGLB, DAP, DAPK1, DAPP1, DARS2, DAW1, DAXX, DAZAP1, DBN1, DBNDD2, DBNL, DCAF1, DCAF11, DCAF4, DCAKD, DCLK1,
DCP1A, DCP2, DCPH1, DCST2, DCSTAMP, DCTN1, DCTN2, DCTN6, DCTPP1, DCX, DDAH1, DDB1, DDB2, DDI2, DDIT3, DDIT4, DDR1, DDR2, DDRGK1, DDX10, DDX17, DDX19A, DDX23, DDX24, DDX25,
DDX27, DDX31, DDX41, DDX42, DDX47, DDX49, DDX51, DDX54, DDX55, DDX60L, DEAF1, DECR1, DEDD, DEDD2, DEFB135, DEK, DENND1B, DENND2A, DENND2B, DENND3, DENND4A, DENND5A, DENND5B, DENR, DEPDC5,
DEPP1, DERA, DERPC, DESI1, DGCR6L, DGCR8, DGKD, DGKG, DGKQ, DGLUCY, DGUOK, DHCR24, DHDDS, DHRS1, DHRS13, DHRS2, DHRS3, DHRS9, DHRSX, DHX30, DHX35, DHX57, DIAPH1, DIAPH3, DICER1,
DIDO1, DIO2, DIP2A, DIP2C, DIPK1A, DIPK1B, DIPK2A, DIRAS1, DIS3L, DISC1, DKC1, DKK1, DKK3, DLC1, DLEC1, DLG2, DLG4, DLL3, DLST, DLX1, DLX4, DMAC2L, DMAP1, DMBX1, DMC1,
DMGDH, DMPK, DMTF1, DMXL1, DMXL2, DNAAF1, DNAAF5, DNAH1, DNAH10OS, DNAH11, DNAH12, DNAH5, DNAH7, DNAH8, DNAJB2, DNAJB5, DNAJC11, DNAJC12, DNAJC13, DNAJC27, DNAJC30, DNAJC5, DNAJC6, DNASE1, DNASE1L1,
DNASE1L3, DNHD1, DNLZ, DNM1, DNM1L, DNM2, DNMBP, DNMT3A, DNPEP, DNPH1, DOCK10, DOCK11, DOCK5, DOCK6, DOCK7, DOCK8, DOCK9, DOK2, DOLK, DOP1A, DOT1L, DPH6, DPH7, DPP3, DPP9,
DPY19L1, DPYD, DRAM1, DRAP1, DRC4, DRC8, DRC9, DRD1, DRD2, DRG1, DRG2, DSC2, DSCAML1, DSCR4, DST, DSTN, DSTYK, DTL, DTNA, DTNB, DTWD1, DTWD2, DTYMK, DUS1L, DUSP1,
DUSP10, DUSP13B, DUSP14, DUSP16, DUSP19, DUSP21, DUSP22, DUSP28, DUSP3, DUSP6, DUSP8, DUXB, DVL2, DVL3, DXO, DYNC1H1, DYNC1I2, DYNC1LI2, DYNC2I2, DYNLT4, DYRK3, DYSF, DZIP1L, DZIP3, E2F1,
E2F2, E2F4, E2F6, EAPP, EBI3, ECD, ECE1, ECE2, ECH1, ECHDC2, ECI1, ECI2, ECM1, ECPAS, ECT2, EDARADD, EDC4, EDDM13, EDEM1, EDEM2, EDF1, EDN1, EDN2, EEF1A1, EEF1A2,
EEF1AKMT4, EEF1AKMT4-ECE2, EEF1E1, EEF1E1-BLOC1S5, EEF2, EEF2K, EEFSEC, EEIG2, EEPD1, EFCAB11, EFCAB14, EFCAB5, EFCAB7, EFHB, EFHC1, EFL1, EFNA1, EFNA3, EFNA5, EFR3B, EGF, EGFR, EGR2, EGR4, EHBP1,
EHBP1L1, EHD1, EHD2, EHF, EHMT1, EIF1B, EIF2AK4, EIF2B3, EIF2B4, EIF2B5, EIF2D, EIF2S1, EIF2S2, EIF2S3, EIF3D, EIF3E, EIF3I, EIF3J, EIF4A2, EIF4E, EIF4E3, EIF4G1, EIF4G2, EIF4G3, EIF5,
EIF6, EIPR1, ELAC1, ELAPOR2, ELAVL1, ELAVL2, ELAVL3, ELF1, ELF2, ELF4, ELL, ELL2, ELMOD2, ELMOD3, ELOF1, ELOVL1, ELOVL5, ELOVL6, ELOVL7, ELP1, ELP3, ELP5, EMC4, EMC6, EME1,
EME2, EMILIN2, EML1, EML2, EML3, EML5, EML6, EMP1, EMSY, EMX2, EN2, ENAH, ENC1, ENDOG, ENKUR, ENO1, ENO2, ENO3, ENOPH1, ENPP1, ENPP2, ENPP3, ENSA, ENTPD2, ENTPD4,
ENTPD6, ENTR1, ENTREP3, EOLA2, EP400, EPAS1, EPB41, EPB41L1, EPB41L4B, EPB42, EPC2, EPCAM, EPG5, EPHA2, EPHA3, EPHA4, EPM2AIP1, EPN1, EPN3, EPPK1, EPS15, EPS15L1, EPS8, EPS8L1, EPS8L2,
ERAP1, ERAP2, ERBB2, ERBB3, ERBIN, ERCC1, ERCC5, ERCC6L2, ERI1, ERI3, ERLIN1, ERLN, ERO1A, ERP29, ERP44, ERRFI1, ESCO1, ESF1, ESRRA, ESYT1, ESYT2, ESYT3, ETF1, ETFA, ETFB,
ETFDH, ETS1, ETV4, ETV5, EVI2A, EVI2B, EVI5, EVL, EWSR1, EXD1, EXD2, EXD3, EXOC2, EXOC3L1, EXOC7, EXOSC3, EXOSC5, EXOSC6, EXT1, EXTL3, EYA1, EYS, EZH2, EZR, F11R,
F13A1, F2R, F2RL1, F2RL2, F3, F8, FAAH2, FAAP100, FAAP20, FADD, FAF1, FAF2, FAH, FAM110B, FAM111B, FAM117B, FAM131A, FAM133B, FAM13A, FAM149B1, FAM167A, FAM171A1, FAM174C, FAM180A, FAM186A,
FAM193A, FAM204A, FAM20C, FAM222A, FAM227B, FAM241B, FAM3C, FAM43A, FAM47E, FAM78A, FAM8A1, FAM91A1, FAM9B, FANCA, FANCD2, FANK1, FAP, FARP2, FASTKD1, FASTKD2, FASTKD4, FASTKD5, FAT1, FAT2, FAXDC2,
FBLN1, FBLN2, FBXL13, FBXL17, FBXL2, FBXL20, FBXL4, FBXO22, FBXO24, FBXO27, FBXO3, FBXO31, FBXO32, FBXO34, FBXO36, FBXO38, FBXO4, FBXO42, FBXO44, FBXO5, FBXO7, FBXW2, FBXW5, FCER1A, FCGR2A,
FCGR3A, FCHO2, FCHSD2, FCRLA, FCRLB, FCSK, FDX2, FDXACB1, FECH, FEM1A, FER, FERMT1, FERMT3, FETUB, FEZ2, FFAR2, FGD6, FGF1, FGF11, FGF14, FGF19, FGF2, FGF20, FGF21, FGF22,
FGF9, FGGY, FGL1, FHAD1, FHIP1B, FHIP2A, FHIP2B, FHL1, FHL2, FHL3, FIBCD1, FIBP, FIGN, FIMP1, FIZ1, FJX1, FKBP10, FKBP14, FKBP1A, FKBP2, FKBP5, FKBP8, FKBP9, FKBPL, FLACC1,
FLI1, FLII, FLNB, FLNC, FLOT1, FLRT2, FLRT3, FLT3LG, FLVCR1, FLVCR2, FMC1, FMNL1, FMNL2, FN1, FNBP1, FNDC11, FNDC3B, FNDC4, FNIP1, FNIP2, FNTB, FOSB, FOSL1, FOSL2, FOXA1,
FOXA3, FOXC2, FOXJ2, FOXJ3, FOXK1, FOXK2, FOXL2NB, FOXN3, FOXO1, FOXO3, FOXO6, FOXP2, FOXRED2, FPR1, FPR2, FRAT1, FRG1, FRMD4A, FRMD4B, FRMD5, FRMD6, FRMD8, FRRS1, FRRS1L, FRS2,
FRS3, FRY, FSD1, FSIP1, FSTL3, FSTL4, FSTL5, FTH1, FTL, FTSJ3, FUBP3, FUCA2, FUNDC2, FUT9, FXYD2, FXYD5, FYN, FYRD1, FZD1, FZD4, FZR1, G0S2, G6PC3, GAB1, GAB2,
GABARAP, GABARAPL1, GABBR2, GABPB1, GABPB2, GABRB3, GABRE, GAD1, GADD45A, GADD45B, GAK, GAL3ST4, GALE, GALK2, GALNS, GALNT1, GALNT10, GALNT11, GALNT13, GALNT16, GALNT5, GALNT8, GALNT9, GAMT, GAPDH,
GAREM1, GARIN2, GARS1, GAS7, GATA1, GATA2, GATA4, GATA6, GATAD2A, GATAD2B, GATB, GATC, GATD1, GATM, GBA1, GBE1, GBF1, GBP2, GBP3, GCDH, GCHFR, GCKR, GCLC, GCLM, GCN1,
GCNT2, GCNT3, GDE1, GDF1, GDF15, GDF2, GDF9, GDPD4, GDPD5, GDPGP1, GEMIN6, GEMIN7, GEMIN8, GET4, GFAP, GFER, GFOD2, GFPT1, GFPT2, GFRA2, GFRA3, GGA2, GGN, GGT1, GGT7,
GHRL, GID8, GIGYF1, GIN1, GINM1, GINS1, GIPR, GIT1, GJA9, GJB2, GJB3, GJC1, GLA, GLB1, GLB1L2, GLG1, GLI2, GLI3, GLI4, GLIPR1, GLIPR1L1, GLIPR1L2, GLIS1, GLIS2, GLMP,
GLO1, GLOD4, GLRX, GLRX5, GLS, GLUD1, GLYR1, GMCL1, GMDS, GMEB1, GMFG, GMPR, GNA12, GNA13, GNAI1, GNAI2, GNAL, GNAZ, GNB1, GNB1L, GNG11, GNG3, GNG5, GNL3, GNPDA1,
GNPNAT1, GNPTAB, GNPTG, GNS, GOLGA3, GOLGA8A, GOLPH3, GON4L, GON7, GOT2, GP1BB, GP6, GPAM, GPAT3, GPATCH8, GPBP1, GPBP1L1, GPC1, GPC6, GPCPD1, GPD2, GPHRA, GPHRB, GPI, GPKOW,
GPN1, GPNMB, GPR107, GPR108, GPR137, GPR146, GPR149, GPR157, GPR160, GPR17, GPR183, GPR3, GPR39, GPR4, GPR61, GPR82, GPR87, GPRASP3, GPRC5A, GPRC5C, GPRIN1, GPSM1, GPSM3, GPX4, GRAMD1B,
GRAMD2B, GRAMD4, GRAP2, GRB2, GRB7, GREB1, GRHL1, GRHL2, GRHL3, GRIFIN, GRIK4, GRIN2A, GRIP1, GRK4, GRN, GRSF1, GRXCR2, GSAP, GSDMC, GSE1, GSK3A, GSK3B, GSKIP, GSPT1, GSR,
GSTCD, GSTO1, GSTP1, GTF2A1, GTF2H1, GTF2H4, GTF2I, GTF2IRD1, GTF3C1, GTF3C3, GTPBP2, GTPBP3, GTPBP4, GTSF1, GTSF1L, GUCD1, GUK1, GUSB, GVQW3, GXYLT2, GYG1, GYG2, GYPB, GYPE, GYS1,
GZF1, GZMM, H1-0, H1-2, H1-4, H2AC11, H2AC18, H2AC20, H2AC21, H2AC25, H2AC4, H2AC6, H2AX, H2AZ2, H2BC11, H2BC12, H2BC15, H2BC17, H2BC21, H2BC4, H2BC5, H3-3A, H3C1, H4C1, H6PD,
HACD3, HACD4, HAGH, HAND1, HAS2, HASPIN, HAUS2, HAUS4, HAUS5, HAVCR1, HAX1, HBD, HBE1, HBG2, HBP1, HBQ1, HCFC1, HCFC1R1, HDAC1, HDAC11, HDAC5, HDAC6, HDAC7, HDAC9, HDDC2,
HDGF, HDHD3, HDLBP, HEATR5B, HECA, HECTD1, HECTD3, HECW1, HEG1, HELQ, HELZ, HELZ2, HEMGN, HEPH, HERC1, HERPUD1, HERPUD2, HES1, HES2, HES4, HES7, HEXA, HEXB, HEXD, HEXIM1,
HEY1, HGD, HGH1, HGS, HGSNAT, HHAT, HHIP, HIBADH, HIC1, HIF1A, HILPDA, HINT3, HIP1, HIP1R, HIPK1, HIRA, HIVEP1, HIVEP3, HJURP, HJV, HK1, HK2, HKDC1, HLA-DMA, HLA-G,
HLF, HM13, HMBOX1, HMBS, HMCN2, HMG20A, HMGA1, HMGA2, HMGCS1, HMGN4, HMOX2, HMX3, HNF4A, HNMT, HNRNPA0, HNRNPA2B1, HNRNPAB, HNRNPD, HNRNPDL, HNRNPF, HNRNPH1, HNRNPH2, HNRNPK, HNRNPL, HNRNPU,
HNRNPUL1, HOMER1, HOMER3, HOMEZ, HOOK2, HOXB9, HOXC10, HOXC11, HOXD11, HPCA, HPCAL4, HPD, HPGD, HPS1, HPS4, HPS5, HPS6, HPSE, HRAS, HRCT1, HRH1, HS1BP3, HS3ST3B1, HSBP1L1, HSCB,
HSD11B1L, HSD17B11, HSD17B4, HSD3B7, HSDL1, HSF2, HSF2BP, HSP90AA1, HSP90AB1, HSPA13, HSPA5, HSPA6, HSPA8, HSPA9, HSPB3, HSPB6, HSPBAP1, HSPD1, HSPE1, HSPE1-MOB4, HTD2, HTR1A, HTR1B, HTR3A, HTR5A,
HTR7, HYKK, IAPP, IARS1, IBA57, IBTK, ICAM2, ID1, ID2, ID4, IDE, IDH2, IDH3B, IDO1, IDUA, IER3, IER5, IFFO1, IFI16, IFI27L1, IFI44L, IFITM3, IFNAR1, IFNGR1, IFRD1,
IFRD2, IFT122, IFT20, IFT38, IFT46, IFT52, IFT70B, IFT88, IGF1R, IGF2BP1, IGF2BP2, IGF2BP3, IGF2R, IGFBP4, IGFBP6, IGFBP7, IGHMBP2, IGLV10-54, IGSF21, IGSF9B, IK, IKBKG, IKZF4, IL10RA, IL11,
IL11RA, IL13RA1, IL15, IL15RA, IL17B, IL17C, IL17RA, IL17RC, IL18BP, IL18RAP, IL19, IL1A, IL1B, IL1R1, IL1RAPL1, IL1RN, IL20, IL21R, IL22RA1, IL2RB, IL31RA, IL4I1, IL5RA, IL6, IL6R,
IL7R, ILF2, ILF3, ILK, ILRUN, IMMP2L, IMP4, IMPDH2, INAFM1, INAFM2, INCA1, INF2, ING1, ING3, ING4, ING5, INHA, INHBE, INKA2, INO80B, INO80B-WBP1, INO80C, INPP4B, INPP5B, INSIG1,
INTS1, INTS10, INTS11, INTS12, INTS14, INTS2, INTS3, INTS4, INTS9, INTU, INVS, IP6K2, IPO13, IPO4, IPO5, IPPK, IQANK1, IQCC, IQCH, IQCN, IQGAP2, IRAK1, IRF2, IRF2BP2, IRF2BPL,
IRF6, IRS2, ISCA1, ISCU, ISG15, ISG20, ISM1, ISOC1, ISOC2, IST1, ISX, ITGA2, ITGA5, ITGA7, ITGAE, ITGAV, ITGAX, ITGB1, ITGB2, ITGB3, ITGB4, ITGB5, ITGB8, ITGBL1, ITIH4,
ITPKC, ITPR1, ITPRID2, ITPRIP, IVL, IVNS1ABP, IZUMO1, JADE1, JAG1, JAK2, JARID2, JAZF1, JKAMP, JMJD1C, JMJD4, JMJD6, JMY, JOSD2, JPH2, JRK, JUNB, JUND, JUP, KANK1, KANSL1,
KANSL3, KANTR, KAT14, KAT2B, KAT5, KAT6A, KATNAL1, KATNB1, KATNBL1, KAZN, KBTBD2, KBTBD4, KBTBD6, KBTBD7, KBTBD8, KCNA6, KCNAB1, KCNC1, KCNC4, KCNH2, KCNH4, KCNH6, KCNIP4, KCNJ4, KCNJ6,
KCNK1, KCNK2, KCNMB3, KCNN4, KCP, KCTD10, KCTD11, KCTD18, KCTD19, KCTD20, KCTD6, KDELR2, KDF1, KDM1A, KDM2A, KDM2B, KDM3A, KDM4C, KDM5B, KDM6A, KDM6B, KDM7A, KDSR, KEAP1, KEL,
KGD4, KHDC4, KHDRBS2, KHDRBS3, KHNYN, KIAA0232, KIAA0319L, KIAA0513, KIAA1143, KIAA1217, KIAA1328, KIAA1671, KIAA2013, KICS2, KIF15, KIF18A, KIF1C, KIF20B, KIF21A, KIFC1, KIFC3, KIRREL2, KISS1R, KLC1, KLF13,
KLF16, KLF3, KLF4, KLF6, KLF7, KLHDC8A, KLHDC8B, KLHDC9, KLHL12, KLHL17, KLHL18, KLHL2, KLHL21, KLHL22, KLHL32, KLHL4, KLHL40, KLHL41, KLHL6, KLK10, KLK12, KLK2, KLLN, KLRC2, KLRC4-KLRK1,
KLRK1, KMO, KMT2A, KMT2C, KMT2D, KMT2E, KMT5C, KNL1, KNTC1, KPNA1, KPNA2, KPNA4, KPNA7, KRABD3, KRCC1, KRT15, KRT16, KRT19, KRT28, KRT3, KRT5, KRT7, KRT72, KRT79, KRT8,
KRT80, KRT86, KRTAP10-4, KRTAP10-5, KRTAP10-6, KRTAP12-1, KRTAP2-3, KRTAP2-4, KRTAP20-4, KRTAP21-3, KRTAP4-6, KRTAP4-7, KRTAP4-9, KRTCAP3, KSR1, KTN1, KY, KYAT1, KYAT3, L3MBTL1, L3MBTL3, LAD1, LAMA1, LAMA2, LAMA3,
LAMA4, LAMA5, LAMB1, LAMB3, LAMC1, LAMC2, LAMP1, LAMP2, LAMTOR4, LAMTOR5, LARP4, LARS1, LASP1, LAT2, LATS2, LBR, LBX2, LCA5L, LCK, LCMT1, LCN12, LCN15, LCN9, LCOR, LCORL,
LCP1, LDAF1, LDAH, LDB1, LDB2, LDB3, LDHA, LDLR, LEFTY2, LEKR1, LEMD1, LEMD2, LENEP, LEPR, LEPROT, LEPROTL1, LETM1, LETM2, LETMD1, LFNG, LGALS1, LGALS12, LGALSL, LGR5, LHFPL2,
LHFPL5, LHX3, LHX4, LHX6, LIFR, LIG1, LIG3, LIG4, LIMA1, LIMD1, LIMK1, LIMS1, LIMS2, LIN28A, LIN54, LINC02694, LINC02961, LIPC, LIPH, LIPT1, LIPT2, LLGL2, LLPH, LMAN1L, LMBR1L,
LMBRD1, LMF1, LMNA, LMNB1, LMNTD1, LMO2, LMO7, LMTK1, LNPEP, LNPK, LNX1, LNX2, LOC100505841, LOC402624, LONP1, LONRF1, LONRF3, LORICRIN, LOX, LOXL1, LOXL2, LOXL4, LPAR6, LPCAT4, LPIN1,
LPIN2, LPO, LPP, LPXN, LRBA, LRCH4, LRIF1, LRIG1, LRIG2, LRP1, LRP11, LRP12, LRP2, LRP5, LRP6, LRRC10, LRRC15, LRRC24, LRRC27, LRRC32, LRRC36, LRRC37B, LRRC3C, LRRC41, LRRC43,
LRRC47, LRRC49, LRRC56, LRRC57, LRRC58, LRRC59, LRRC61, LRRC7, LRRC71, LRRC73, LRRC74B, LRRC8A, LRRC8B, LRRC8E, LRRFIP2, LRSAM1, LRTOMT, LRWD1, LSG1, LSM10, LSM14A, LSM14B, LSM3, LSMEM1, LSP1,
LSR, LSS, LTA4H, LTAP1, LTBP1, LTBP2, LTBP3, LTBP4, LTBR, LTN1, LUC7L, LUC7L2, LY6D, LY6K, LY9, LY96, LYN, LYPD1, LYPD3, LYPD5, LYPLA2, LYRM1, LYRM4, LYSET, LYSMD1,
LYSMD3, LYST, LZIC, LZTFL1, MAB21L3, MAB21L4, MACC1, MACF1, MACO1, MAD1L1, MAD2L1BP, MAD2L2, MADCAM1, MADD, MAF1, MAFA, MAFB, MAFF, MAFG, MAFK, MAGEB2, MAGEF1, MAGI1, MAGOHB, MAL2,
MALRD1, MALSU1, MALT1, MAML2, MAML3, MAMLD1, MAN1A2, MAN1B1, MAN2A2, MAN2C1, MANBAL, MANSC4, MAP1A, MAP1B, MAP1LC3B, MAP1LC3B2, MAP1S, MAP2K2, MAP2K3, MAP2K6, MAP3K1, MAP3K10, MAP3K13, MAP3K20, MAP3K4,
MAP3K7CL, MAP4, MAP7D1, MAP7D2, MAP7D3, MAPK1, MAPK10, MAPK13, MAPK14, MAPK1IP1L, MAPK3, MAPK6, MAPK8IP3, MAPKAP1, MAPRE1, MARCHF10, MARCHF2, MARCHF3, MARCHF4, MARCHF8, MARCOL, MARF1, MARK1, MARK4, MAST1,
MAST2, MAT2A, MATCAP2, MATK, MATR3, MAU2, MAZ, MBD2, MBD3, MBD6, MBLAC1, MBLAC2, MBNL1, MBOAT2, MBOAT7, MBP, MBTPS2, MCAM, MCAT, MCC, MCCC2, MCEE, MCF2L, MCFD2, MCL1,
MCM3, MCM3AP, MCM4, MCM7, MCOLN1, MCRIP1, MCRIP2, MCTP1, MCTS1, MDC1, MDFI, MDGA1, MDH1B, MDK, MDM2, MDM4, MDP1, ME1, MECP2, MED13L, MED14, MED15, MED17, MED18, MED20,
MED23, MED24, MED28, MEF2A, MEF2B, MEF2C, MEF2D, MEFV, MEGF6, MEGF8, MEIS2, MEIS3, MELTF, MESD, MET, METRNL, METTL13, METTL17, METTL23, METTL25, METTL26, METTL3, METTL4, METTL8, MEX3A,
MEX3B, MFAP2, MFAP3L, MFHAS1, MFN2, MFSD1, MFSD11, MFSD12, MGAT2, MGAT4B, MGAT5, MGAT5B, MGLL, MGME1, MGP, MGRN1, MGST1, MGST3, MIB2, MICAL2, MICALL1, MICALL2, MIDEAS, MIDN, MIEF2,
MIF4GD, MIGA2, MILR1, MIMS2, MINDY1, MINDY2, MIPEP, MITD1, MITF, MIX23, MKRN2, MKS1, MLF1, MLH1, MLIP, MLKL, MLLT1, MLPH, MLXIP, MMACHC, MME, MMP1, MMP10, MMP11, MMP12,
MMP13, MMP16, MMP17, MMP19, MMP25, MMP9, MMRN2, MNAT1, MNT, MNX1, MOAP1, MOB3A, MOB3C, MON2, MORC4, MORN2, MPG, MPHOSPH6, MPL, MPLKIP, MPND, MPP3, MPP4, MPPE1, MPRIP,
MPZ, MPZL3, MRFAP1, MRM3, MROH6, MROH8, MRPL1, MRPL13, MRPL15, MRPL17, MRPL21, MRPL30, MRPL34, MRPL38, MRPL39, MRPL40, MRPL46, MRPL50, MRPL51, MRPL54, MRPL57, MRPL58, MRPS11, MRPS15, MRPS16,
MRPS18A, MRPS18B, MRPS18C, MRPS23, MRPS24, MRPS25, MRPS27, MRPS30, MRPS31, MRPS7, MRTFA, MRTFB, MRTO4, MS4A15, MS4A3, MS4A5, MSANTD2, MSANTD3, MSANTD4, MSH3, MSH5, MSL3, MSLN, MSMO1, MSMP
